Organism: Homo sapiens
Source: miEAA, GO Annotations indirect mature

microRNAs (99):
hsa-miR-323a-5p, hsa-miR-4465, hsa-miR-3155a, hsa-miR-6840-3p, hsa-miR-3149, hsa-miR-4698, hsa-miR-411-5p, hsa-miR-1915-3p, hsa-miR-3135b, hsa-miR-6836-3p, hsa-miR-3180-5p, hsa-miR-619-5p, hsa-miR-6738-5p, hsa-miR-26b-5p, hsa-miR-5089-5p, hsa-miR-5683, hsa-miR-26a-5p, hsa-miR-4639-3p, hsa-miR-1180-5p, hsa-miR-16-5p, hsa-miR-4710, hsa-miR-6506-5p, hsa-miR-3652, hsa-miR-18a-3p, hsa-miR-6794-3p,
hsa-miR-30b-5p, hsa-miR-324-3p, hsa-miR-6764-5p, hsa-miR-6747-3p, hsa-miR-4430, hsa-miR-5698, hsa-miR-876-3p, hsa-miR-501-5p, hsa-miR-525-5p, hsa-miR-150-5p, hsa-miR-552-3p, hsa-miR-4279, hsa-miR-1304-3p, hsa-miR-106a-5p, hsa-miR-3672, hsa-miR-2392, hsa-miR-8055, hsa-miR-193b-3p, hsa-let-7e-5p, hsa-miR-484, hsa-miR-34a-5p, hsa-miR-6758-3p, hsa-miR-1297, hsa-let-7b-5p, hsa-miR-6888-3p,
hsa-miR-500a-5p, hsa-miR-3664-5p, hsa-miR-423-5p, hsa-miR-4722-3p, hsa-miR-6734-5p, hsa-miR-6791-3p, hsa-miR-3605-5p, hsa-miR-876-5p, hsa-miR-148a-5p, hsa-miR-4726-3p, hsa-miR-6727-3p, hsa-miR-504-3p, hsa-miR-6807-5p, hsa-miR-3184-5p, hsa-miR-6505-5p, hsa-miR-6894-5p, hsa-miR-122-5p, hsa-miR-6829-3p, hsa-miR-7-5p, hsa-miR-5589-5p, hsa-miR-6864-3p, hsa-miR-4652-3p, hsa-miR-3167, hsa-miR-7855-5p, hsa-miR-296-3p,
hsa-miR-4731-5p, hsa-miR-3186-5p, hsa-miR-2115-5p, hsa-miR-1914-3p, hsa-miR-6787-3p, hsa-miR-1295b-3p, hsa-miR-1265, hsa-miR-5194, hsa-miR-4294, hsa-miR-1976, hsa-miR-6778-3p, hsa-miR-6782-5p, hsa-miR-125a-3p, hsa-miR-3155b, hsa-miR-140-3p, hsa-miR-4743-3p, hsa-miR-5001-3p, hsa-miR-7114-3p, hsa-miR-6513-3p, hsa-miR-186-3p, hsa-miR-129-5p, hsa-miR-627-3p, hsa-miR-520a-5p, hsa-miR-8062

microRNA set: H4K20me3 modified histone binding (GO:1990889)
